NONMMUG000024
Mus musculus, miEAA, NPInter mature

microRNAs (9):
mmu-miR-184-3p, mmu-miR-186-5p, mmu-miR-191-5p, mmu-miR-31-5p, mmu-miR-340-5p, mmu-miR-344d-3p, mmu-miR-344e-3p, mmu-miR-410-3p, mmu-miR-6382
